# PKNOX2 (PBX/knotted 1 homeobox 2)

Organism: Homo sapiens
Source: ChEA3 tissue library, heart
Content: genes co-expressed with the factor in samples of this tissue

Co-expressed genes (300):
MLXIP CASTOR3P STAG3 OSBP IQCN KSR1 MN1 BIN1 FNBP1 RABL2B SIX4 IKBKB FHL3 FBXO10 FAM193A ZNF592 SMG6 GGCX CLTCL1 SMAD3 ZNF423 DENND2C RHOBTB1 CACNB1 MYH15
PLCD4 GLG1 SEC16A GPATCH8 CALML6 MAPK12 CWC25 DIRAS2 RP5-966M1.6 HDAC4 CIMIP2B ABL1 CHAD HIF1AN CHRNA10 GSDMB WIPF2 MYH8 CLSTN1 CREB3L2 TBX15 NT5C2 MYH3 KCNA7 TPM2
ANKRD39 BCORL1 SIX1 CHD2 ZDHHC5 TNPO2 AGMAT CHRNB1 PIP4K2B ASXL1 ANKRD11 CNNM3 PADI2 RFX7 TBC1D20 TMCC1 SIMC1 PIP5K1A PFKFB3 UCP3 PHF20 WDR91 BRD8 LY6G5C GPT2
ARPP21 SUFU SLC36A2 DEPTOR CNKSR1 FILIP1L DDX42 USP6 SLC8A3 ZFHX4 HSCB TMEM233 ZNHIT6 FKBP15 ABCC10 ZDHHC24 MYLK2 SF3A3 SOCS7 SMTNL1 DDX27 TMOD4 RP11-390M11.1 PFKFB1 SUPT6H
NOS1 NEURL1 OXSR1 SIDT2 GAREM2 DHX8 PRDM10 TP63 YTHDF1 MYL11 DNAH17 MYH1 PPP1R27 MPV17 NEB VRK3 ZNF500 MYBPC2 CACNA1S CEP104 TNNI2 TNNC2 MBD1 MYH2 AMPD1
MYL1 ATP2A1 MYOZ1 IGFN1 MYF6 PPDPFL ZSCAN22 RYR1 NOM1 UNC13C CEP164 PTPN14 ITIH6 TRMT10B MYBPC1 CACNG1 AGBL1 CLCN1 PRKAG3 RASA3 GRB10 WBP1L KLHL40 BAZ1B PRPF38B
GPAT4 ZFYVE1 RNF121 ENDOV ALX4 FAM120B ISG20L2 ATP2B2 PRKCQ PRPF8 VPS39 STAC3 ZNF317 TCTN1 ANAPC5 GGT7 AKT2 TFIP11 DDX19A SCN4A RBM22 TRAF3 BLOC1S3 RP11-730A19.5 LBX1
SLC36A1 GALNS GREM2 RUSC2 TGFBRAP1 ZNF783 CC2D1B COA7 HTT POM121C PTP4A1 ELAC1 LRRC30 ART1 OSBPL7 ZBED4 PHAF1 POM121 ACIN1 SH2D1B RNF216 UTP14C RNF4 MSL1 ANKRD23
TMEM52 ZNF740 UBP1 USP7 AP2A2 CYFIP1 PPFIBP2 MED1 ADARB2 CMBL RFFL ZNF532 ZNF7 TULP3 PRR3 RBM23 SNX33 TMEM131 FXR1 MYH10 GON4L COL4A3 CSNK1D SKI CACNG8
CYP2B7P KIAA0408 ZNF318 ARX TOR1A DYRK1B ARHGAP32 HPS4 CA3 DUSP29 CLIP1 TNNT3 TSHZ3 BOLL ACTN4 ZSCAN29 TNKS2 HARS1 CANT1 ABCF1 PPIP5K1 ABCC1 SLC37A3 DDX55 SNX19
CHRND SLC38A4 SETD1A PHKA1 FBLN7 LRRC3B SLN SCAMP4 LIMK2 DLG5 ERCC3 FGFRL1 ACVR1 RPL18AP3 TERF2 BACE1 RBM33 UBE2Z P2RX6 TLE1 TPM3 DDB2 UBAP1L SRPRA PHF12
NAGK CYREN ZCCHC14 MAP3K12 GANAB CYB561D1 MYOZ3 USP4 JPH1 HLCS RPL32P3 SETBP1 IP6K1 ZNF213 C12orf43 PYGM TRIM32 CEP89 RP11-259P15.4 TMEM268 DPH1 QSOX2 ZC3H7A MPZL1 KLHDC4
